Set: Pulmonary hypoplasia familial primary
Species: Homo sapiens
Database: Enrichr library Rare Diseases AutoRIF Gene Lists
Set type: genes associated with a disease
Resource: https://amp.pharm.mssm.edu/geneshot/

Genes (123):
HEY1, BAD, MAPK1, TSC2, CASR, SMAD2, ATM, SRI, NOS3, CSF2RA, MYC, CD34, POLL, PAH, SH2B1, SPAG1, CYP27A1, IL3RA, FAS, VEGFA, PROM1, HMGA1, TGFB1, STMN3, SLC12A2,
DAAM1, SMARCA4, DSP, MTOR, HP, ACTA2, MYL4, STAT5B, ALK, RYR2, TNF, STAT3, STAR, PLK4, GBA1, ERBB2, MDM2, TAT, PTBP1, NOTCH2, NRG1, ERCC2, NKX2-1, HIF1A, FGF2,
JAK2, NRG2, PAM, FOXP3, CD14, STAT2, SCN5A, MIF, BCR, CFTR, TFE3, MYOCD, CA2, DNAI1, GRK2, ALMS1, CSF3R, PARK7, FEV, PIK3CA, CLC, TBX4, MAL, CCL4, CD4,
RYR3, BMPR2, BAX, CDKN2D, TTF1, FHL2, ANK2, SKI, HGF, ACD, DNAH9, RYR1, GALE, SLC7A7, ODAD1, TNFRSF6B, MSN, CRLF2, STAT1, IDS, BCAR1, PTH, DNAI2, CASP3, CDKN2A,
PTEN, TTPA, SMAD5, MAK, HMGA2, TBX2, FLT3, FOXJ1, NOTCH1, AKT1, PVR, RHO, HEY2, SMAD1, EGFR, EGF, KLF2, SRC, DNAH5, SOCS3, CRK, COIL, HEYL
